# Parathyroid hormone synthesis, secretion and action

Organism: Rattus norvegicus
Source: miEAA, KEGG mature

microRNAs (17):
rno-miR-1-3p, rno-miR-125b-5p, rno-miR-133a-5p, rno-miR-141-3p, rno-miR-15b-5p, rno-miR-16-5p, rno-miR-181a-5p, rno-miR-214-3p, rno-miR-27a-3p, rno-miR-27b-3p, rno-miR-290, rno-miR-30e-5p, rno-miR-34a-5p, rno-miR-503-5p, rno-miR-7a-5p, rno-miR-7b, rno-miR-93-5p
